Infantile malignant osteopetrosis
Homo sapiens, DisGeNET, all sources

UMLS: C1318518
Class: Congenital Abnormality

Score 0.3 or more (4):
TCIRG1, CLCN7, SNX10, TNFSF11

Score below 0.1, mostly text-mined (9):
- ATP6V0A2 (ATPase H+ transporting V0 subunit a2)
- BCL2 (BCL2 apoptosis regulator)
- CD34 (CD34 molecule)
- NFKB1 (nuclear factor kappa B subunit 1)
- RAC1 (Rac family small GTPase 1)
- RAC2 (Rac family small GTPase 2)
- RGS10 (regulator of G protein signaling 10)
- OSTM1 (osteoclastogenesis associated transmembrane protein 1)
- LRRK1 (leucine rich repeat kinase 1)
